Organism: Homo sapiens
Source: Enrichr library Elsevier Pathway Collection
Set type: genes taking part in a curated pathway
Resource: http://www.transgene.ru/disease-pathways/

Genes (45):
BCL10, BCL2, BIRC3, CARD11, CASP9, CD40, CD40LG, CD79A, CD79B, CHUK, CYLD, IKBKB, IKBKG, IRAK1, IRAK4, ITPR1, LTBR, LYN, MALT1, MAP3K14, MAP3K7, MCL1, MYC, MYD88, NFKBIA,
PLCG2, PRKCB, RIPK1, SYK, TLR7, TLR8, TNF, TNFAIP3, TNFRSF13B, TNFRSF13C, TNFRSF17, TNFRSF1A, TNFSF13, TNFSF13B, TNIP1, TP53, TRAF2, TRAF3, TRAF5, TRAF6

Gene list: Splenic Marginal Zone Lymphoma
